Transcription factor: Sinhcaf (SIN3-HDAC complex associated factor) (part 2 of 2)
Species: Mus musculus
Database: TFLink, small- and large-scale evidence

Targets, continued:
Mob3c, Peli1, Ski, Hvcn1, Wnt7a, Kdg4, Cutc, Crbn, Ocln, Zfp738, Scp2, Cyp7b1, Adcy5, Rcor3, Abhd17b, Tyw5, Zfp868, Cfap36, Palm3, Cmtm8, Cgrrf1, Ttc4, Insyn1, Ppp1r2, Stx4a,
Arfgap3, Thg1l, Sstr2, Cyb5d1, Med12l, Ly75, Myorg, Naga, Zfp871, Fkbp3, Sfmbt1, 2410137M14Rik, Dynll2, Dgat1, Mvd, Acot7, Stk36, Cage1, Bltp1, Atxn2l, Prex1, Ovca2, Acss2, Fgf22, Sgsh,
Cdc42ep4, Gm28044, Dbn1, Myrip, Fbxo6, Derl3, Chst11, Afg2a, Elovl3, Ebf1, Tyms, Speg, Zfp428, Lamb3, Mrpl14, Mpo, Rln1, Cux1, Troap, Foxi3, Nacad, Trappc14, Ccdc28a, Ncmap, Rsph1,
Srgn, Sh3bgrl2, Daam2, Pex5, Rccd1, Gon7, Urgcp, Prune2, Gmfg, Dmtn, Tmtc1, Dll3, Sbno1, Raph1, Asf1a, Pde8b, Ift25, Lgr5, Srgap2, Cenpk, Abt1, Mgarp, Slc4a4, Tnfrsf25, Ndufs7,
Elk4, Efr3b, Xntrpc, Alg11, Tars3, Ptov1, Ube2j2, Mbd3, Creb3, Catsperg1, Cetn2, Gtpbp4, Orc6, Mycbp2, Poln, Pax5, Dnajc24, Shq1, Frat2, Pnrc2, Akap10, Katnal2, Rnf157, Kif9, Tspoap1,
Dhx35, Bin1, Pcdhga7, Mfsd8, Marchf1, L3mbtl3, Usp43, Kcnn3, Ube2k, Trim13, Galk1, Paqr5, Dnaja1, Aldh18a1, Gad2, Parp3, Bend6, Baz2a, P2rx7, Rabggta, Llgl1, Thap12, Nr2c1, Sema7a, Mat2b,
Nup133, Ccdc74a, Tfap4, Usp46, Pxylp1, Tyro3, Nr4a1, Thoc6, Tmem161a, St6gal1, Lypd6, Eif4h, Adamts3, 4930550C14Rik, Pabir2, Rcn2, Dppa5a, Med16, Tesmin, Hoxd13, Cers1, Spmap2l, Samd12, Hagh, Bola3,
Tmem91, Map7d1, Mrpl28, Hadhb, Mzt2, Shank3, Tra2b, Helq, A830005F24Rik, Slc44a3, Cald1, Fsbp, Calm2, Rps23rg1, Ggnbp1, H2ac18, Tmem177, Anpep, Cfap410, Slc7a5, Skic3, Gabrb2, Mib2, Sgk3, Acin1,
Fkbp8, Mettl6, Septin7, Gns, Smim43, Gli3, Tmem132b, Taf4, Accsl, Edil3, Mark2, Ufsp2, Zdhhc2, Tmem171, Ogfrl1, Ilf3, Aph1c, Stard4, Med1, Hmox1, Pus10, Zfp101, Kctd15, Dio3, Spata6,
Elmo2, Tex261, Chst10, Dnajc11, Slc34a2, Cdkn2c, Dennd2b, S100a1, Erp44, Irf9, Ints6l, Kremen1, Lrrc40, Wdr1, Utp23, Zfp936, Ppp2r1a, Tmem125, Psmb6, Cibar1, Rundc3a, Oxsr1, Ptprm, Nfil3, Pnck,
Psmd10, Irf1, Rbm25, Sfrp4, Rps23, Rpl26, Gtpbp2, Pmm2, Chid1, Lsm5, Nudt2, Dusp10, Atp6v1b2, Fndc3c1, Mgat4b, 4930558K02Rik, Bloc1s5, Chd1l, Nrsn1, Ambra1, Pigp, Gm5464, Atg14, Atg5, Hadh,
Rpap2, Afg3l1, Tmem219, Atxn1l, Ankrd35, Tada1, Cimip5, Nkain3, Rnf8, Rpl13a, Folr1, Sh3bp1, Usp22, Lztfl1, Rpgr, Gmnn, Jak3, Reep3, Zglp1, Kmt5a, Fam78b, Fam222a, Cdc27, Arhgap31, Fgfbp1,
Aatf, Fam3a, Coa3, Mmadhc, Suv39h1, Wfikkn2, Ano10, Slc49a4, Bad, Cyren, Tent5c, Nmd3, Fbxo44, Limch1, Rasl2-9, Ano5, Lpcat3, Cdk5rap3, Galnt6, E030030I06Rik, Tmem60, Prxl2a, Ubxn4, Zfp189, H2-M5,
Ap1g1, Kpna1, Casc3, Tns3, Zfp553, Smc6, Cd248, Ppme1, Vps18, Slc10a7, Papola, Polr1e, Gm20695, Hsd17b11, Hps5, Rfx5, Sinhcaf, Srp19, Trmt1, Arhgap26, Kif24, Myocd, Mtmr1, Ipmk, Pin4,
Tapt1, Adat3, Fbxw2, Hcrtr1, Tsen15, Ranbp3, Fcsk, Rrm2, Foxd2, Cpsf4, Cyp2j13, Poglut2, Nasp, 2310061I04Rik, Mrps18c, Zfp90, Fanca, Eepd1, Pop5, Tmbim4, Zap70, Zbbx, Cilk1, Lrrc3, Dusp7,
Ahi1, Klf3, Iffo1, Aurka, Mthfr, Gm10717, Fev, Tep1, Nrxn1, Snrpd1, Guf1, Gsx2, Pcbd1, Lmx1a, Sav1, Plxna4, Rab4a, Cct6b, Eif2s3x, Sil1, Pigt, Dctn1, Slc41a3, Tmem132d, Ank1,
Dlg1, Mrpl53, Bmi1, Gsc2, Hspg2, Mysm1, Cyb5d2, Ark2c, Pogz, Coro2a, Fut9, Parp12, Stoml1, Vps26a, C8g, Panx2, Unc5cl, Idi1, Tnfaip8l3, Zbtb10, Dock9, Ggct, Dgke, Ppm1l, Adamts4,
Ift88, Acd, Nmnat3, Scml4, Erich2, Gm3411, Dcaf6, Sh3bgr, Fundc2, Paqr4, Tmem44, Polr1a, Acap1, Dnai4, Lman2l, Plekha4, Mvk, Slc44a5, Gtpbp6, Thsd1, Pitpnm3, Arfgef1, Zfp605, Cops6, Ppp1r9a,
Prox1, Taz, Zbtb25, Bhlhe23, Cadm1, Bcorl1, Lzts1, Pusl1, Tpbg, Atp1b3, Rfesd, Rps27, Ubtd2, Inpp4b, Kcnd1, Rps16, Pibf1, Grb7, 2310009B15Rik, Yaf2, Mocs1, Lyzl4, Nbeal2, Tab2, Npas2,
Ttll9, Yrdc, Atf7, Dux, Anxa6, Rbis, Cd24a, Pbk, Ufd1, Mccc2, Rarg, Alox12e, Aen, Clasp1, Wdr62, Mindy3, Galr2, Egln1, Pigc, Zscan22, Lrrc56, Slit3, C2, Hspa2, Psme1,
Ttbk2, Wdr91, Ncapd2, Arl5a, Htr7, Bbc3, Gatb, Traf3, Arpc3, Dusp18, Plk2, Srek1ip1, Dusp16, Zfp408, Chrdl2, Tspan18, Prom1, Polr2a, Cops2, Brd2, Snapc4, Armh1, Kcna6, Oacyl, Ttc8,
Dus4l, Vil1, Coil, Casp6, Entpd3, Birc3, Rcor2, Vps53, Srr, Plk5, Btbd10, Prkag3, Rnf6, Kpna2, G2e3, Atp7b, Trim15, Elavl2, Dlk2, Sirt2, Trnp1, Ccdc50, Abi2, Htra1, Slc12a6,
Rimkla, Ssh1, Pinlyp, Shmt1, Hmbs, Slc25a39, Efcab6, Efnb3, Mboat1, Pigf, Sox5, Mpped1, Tbc1d16, Rnf166, Vamp3, Necap2, Rpl4, Cdc37, Mrps7, Tmem169, Prkca, Ccdc38, Acsl1, Nrp1, Tpst2,
Slc5a11, Gm5475, Noto, Zdhhc18, Metrn, Abi3, Mcmbp, Gstcd, Rabep2, Mtbp, Dnd1, Prpf38b, Sos2, Cntrl, Trappc13, Psma6, D2hgdh, Skp2, Pde10a, Slc25a11, Zfp467, Spout1, L3mbtl1, Shisa7, Hus1b,
Egf, Adar, Supt7l, Wasf2, Lmna, Gm10719, Idnk, Foxj1, Zfp407, Naa20, Hoxd1, Cnih2, Elf2, Neil3, Prss23, Ppwd1, Vcf1, Csnk2b, Ankef1, Ftsj1, Capn5, Bcat2, Ccdc85b, Tomm5, Lgi2,
Pum3, Mertk, Snx24, Adnp, Decr1, Zfp449, Cntd1, Nuf2, Tspo, Haghl, C2cd4a, Gle1, Ctdp1, Cyb5rl, Ube2t, Tspan9, Strip2, Sun1, Capzb, Sidt2, Intu, Psmb9, Fkbp14, Eif2ak2, Hint3,
Adck1, Tpm1, Begain, Tbkbp1, Insl6, Tgoln1, Grin2b, Shld2, Smim30, Mbnl3, Ap5m1, Glyr1, Rdm1, Sack1h, Serpine1, Podn, Trim23, Mrps11, Acp2, Adra2b, Csrnp3, Dohh, Dnajb5, Bbs1, Pex19,
Timp2, Sipa1l1, Pou5f1, Hid1, Zfp280c, Dnaaf6, B4galnt2, Ccdc47, Aire, Myo5c, Cbfa2t3, Wnt4, Nr1h3, Dhx29, Mdp1, Hspa13, Mgat2, Cep20, Dpcd, P3h1, Pafah2, Dapp1, Fbxo27, Toe1, Ikzf4,
Tmem116, Ro60, Sphk2, Xpc, Eif4a3, Mesd, Otx1, Krtcap3, Ptpn9, Ece2, Mutyh, Paqr3, Pyurf, Rwdd2b, Zbtb21, Nr2c2, Chpt1, Pank1, Cd164l2, Pik3cb, Micall2, Mff, Cep131, Lhfpl5, Ccnb1,
Slc5a1, Etv5, Prodh, Rfx3, Tpx2, Lpgat1, Tnpo3, Grhl2, Mrpl37, Fbf1, Gm10840, Dnajc6, Vps29, Tmem120a, H2-Q7, Src, Repin1, Lrrc45, Tpmt, Elapor1, Pbx1, Katnal1, Asl, Frem2, Rcl1,
Cyfip2, Sumf2, Ammecr1, Pdp1, Btg1, Spef2, Inhbb, Fuom, Srpra, Ppp4r3b, Slc37a3, Slc38a1, Atp8b2, Wdr54, Cpne7, Cr1l, Tbc1d25, Stk3, Qki, Crtc2, Dcun1d1, Map3k21, Ubxn10, S100pbp, Abcc3,
Pigz, Cyb5r4, Cabcoco1, Hepacam2, Fbxo24, Smim40, Ctnnd2, Sv2a, Agpat3, Fam167a, Gpatch3, Mmut, Ccdc24, Adhfe1, Prm1, Dnpep, Amph, Klhl25, Zfp414, Tmem106c, Eif4a1, Mrpl27, Dnajc13, Itsn1, Adamts2,
Exo5, Gorasp1, Cdc42se1, Comt, Fam171a2, Creld2, Knop1, Capn12, Mxd4, Tctn3, Etfb, Nectin2, Tex9, Cdca3, AU040320, Cacna1e, Gpbp1, Ranbp10, Copg1, Rce1, Ikzf5, Arrdc3, Gm11168, Marchf10, Clpsl2,
Nhsl2, Tdrd3, Dnase1l2, Zfp46, Trit1, Sgce, Shfl, Osbpl10, Rnf19b, Znhit3, Arhgap24, Gm10718, Kmt2e, Plin2, Ankrd40, Rnf126, Rpl37, Dnmt3b, Tmem229a, Blm, Ccdc112, Dlat, Pcif1, Nop16, Pfkl,
Cstf1, Rangap1, Spred1, Flywch2, Cacna1h, Hnrnpd, Tcp11l2, Ttk, Ghr, Uqcr10, Dydc1, Gramd1a, Bcan, Wwtr1, Mthfd1, Ppp2r2c, Rusf1, Trim45, Mpp2, Ppib, Timm17b, Jdp2, Rnf121, Bfsp1, Galnt10,
Gpc1, Rnf144b, Wars1, Tmem52, Trim2, Wipf2, Memo1, Pbx2, Myh14, Pacrg, Adgra1, Ctxn2, Gamt, H1f3, Vps13a, Lats2, Lrpap1, Kri1, Pacrgl, Gm9903, Hspbap1, Polg2, Nek2, Ppp1r1b, Svbp,
Tmem243, Grin1, Osm, Mpdu1, Spire2, C1ql1, Dnajc8, Mtm1, Cbx8, Pex1, Rpl24, Fam241b, Kctd7, Prrc2b, Rps3a1, Cystm1, Zscan21, Hsd17b7, Ribc1, Mrpl41, Hspa14, Ctsb, Hsf4, Sema4b, Eva1b,
Rras, Sstr5, Spats2, Cipc, Echdc2, Erich5, Bik, Mboat7, Tcta, Spata17, Pard6a, Snrpa1, Sppl2a, St6gal2, Nup155, Slc25a28, Nr2f2, Armc7, Six1, Pnpla8, Parp11, Cwc27, Tmt1a, Chchd2l2, Tet2,
Fgfr1, Smg7, Brd9, Lrriq1, Zfp944, H2ac8, Pctp, Resf1, Taf4b, Vash2, Pigx, Zfp763, Zeb2, Fah, Noxa1, Snhg11, Etv1, Net1, Deptor, Rnft2, Fundc1, Msmb, Tns4, Auh, Ndufaf1,
Vps28, Pacsin2, Rtn1, Septin4, Cdk2ap2, Nosip, Tdrd7, Gins1, Mtx2, Mrps28, Ddx47, Tm9sf4, Supv3l1, Scarb2, Zfp229, Lsm6, Lin54, Mcc, Akap1, Alox8, Fcor, Clybl, Col5a1, Ikbkg, Paxx,
Adamts5, Nrxn2, Emilin2, Erg28, Mroh5, Mea1, Cnot12, Shisal2a, Dok2, Moap1, Osgepl1, Tcerg1l, Psmd8, Btbd7, Atxn2, Fgf1, Prr15, Haus3, Ubxn8, Rtbdn, Cdk5rap1, Rtel1, Oplah, Iftap, Xrcc3,
Arhgef1, Nusap1, Sash1, Abr, Tlk2, Tmem9b, Timm10, Baiap2l2, Jakmip2, Asb3, Adgra3, Arid3a, Zbtb8os, Abhd14a, Rab3a, Pcca, Ctnnal1, Lrrc24, Anks1b, Tdrp, Acox2, Gsk3b, Rab3b, Tnfsf11, Mymx,
Etl4, Tulp4, Mettl21a, Mex3c, Lamb2, Aldh16a1, Kif12, Zfand4, Klhdc8b, Bbs5, Wapl, Btbd2, Mrpl13, Edem3, Spata3, Cops5, Zfp456, Trio, Pnma8a, Txn2, Wbp2nl, Pcx, E2f8, Foxp1, Hexb,
Gm3604, Caskin2, Elof1, Fbxw4, Dnajc19, Per2, Brd10, Syt1, Rrp12, Stimate, Cd320, Med6, Itgb3bp, Ifitm7, Slain1, Prrg2, Ensa, Gstp2, Kdm1b, Adat2, Slx1b, Zmat4, Rnf111, Amdhd1, Sike1,
Glmp, Bola1, Kmt5c, Cxcl12, Adrb2, Mapk8ip2, Exo1, Asb1, Zfp641, Ppm1m, Cdipt, Selenoi, Pcgf1, Jam3, Hdac5, Nup210, Cspp1, Spc24, Zswim9, Rassf5, Ankrd34b, Mtor, Cntn4, Rbm26, Qrfpr,
Lrif1, Ppp1r14a, Psmg1, Wtap, Zbtb7c, Usp19, Arhgap12, Grk2, Timm17a, LTO1, Fam89a, Inpp5e, Rad17, Stau2, Crebzf, Eif5, Prxl2c, Imp3, Pgf, Sncaip, Fkrp, Sec63, Cfap46, Dolpp1, Gcc1,
Cmklr2, Sh3bp5l, Adipor1, Snx11, Samd1, Lyset, Zfp760, Ucn, Mrc2, Card10, Magi1, Amn, Zfp740, Tapbpl, Ptpdc1, Npas1, Snph, Kctd10, Fbxo2, Emp1, Cyba, Rab24, Nol3, Gimap9, Ddx10,
Tmem214, Zfp994, Nphp4, Olfm1, Ckap2, Bhlha9, Rad9a, Cgref1, Rictor, Syt4, Phf1, Il17rc, Cdc7, Ppil6, Inava, Irx2, Ccdc81, Olfm3, 4933430I17Rik, Tigar, B3gnt2, Zfp62, Caskin1, Afmid, Kcnip2,
Selenbp1, Nup93, Olfml2a, Pdlim7, Cln3, Myo1h, Zfp990, Wnk4, Phf19, Tdh, Usp29, Slc18a1, Ebpl, Inpp5d, Bbs12, Ppox, Sirt6, Foxk2, Pgam1, Scrt1, Ano4, Prpsap1, Alg8, Dnajb6, Cdyl,
Eif1, Carinh, Rras2, B4gat1, Rap1b, Ube2i, Lrriq3, Dhps, Odr4, Spaca6, Bcs1l, Rmp64, Lrrc49, Tbc1d20, Ttc39d, BC025920, Baiap2, Rhbdd3, Ccdc127, Hexd, Casp8ap2, Tgfa, Parl, Decr2, Btf3,
Kctd13, Csgalnact1, Cog8, Vasp, Miga1, Sfxn2, Cad, Ppef2, Polr2l, Cnnm3, Dbt, Prpf40b, Mcph1, Snapin, Zfp655, Tmed5, Oxld1, Dlg4, Rfc5, Sars2, Ep400, Retreg2, Izumo4, Dram2, Arsk,
Oaz1, Zbtb16, Gm11110, Bcap29, Large1, Dscc1, Ppm1d, Polg, Tmcc2, Ghdc, Ttc3, Svop, Sh3rf3, Khk, Nprl2, Ppt2, Pdpn, Fahd2a, Exog, Rhobtb3, Dna2, Efemp2, Dis3l2, Riox2, Zfp12,
Prr16, Rhebl1, Rnf40, Ccdc59, Gm10382, Coprs, Rnf227, Hpcal4, Cd151, Rbl1, Lrrc63, Thumpd3, Nell1, Pold4, Med21, Ssh2, Kbtbd11, Nptx1, Bicc1, Clvs2, Lpar1, Kifc5b, Ppil4, Ssr2, Pole3,
Gstt2, Rpl12, Dnajc1, Pold1, Ivd, Ggt6, Kbtbd4, Elk1, Sptbn4, Arap1, Pomc, Axin1, Ndrg3, Abcg4, Sdhaf4, Eya4, Chp1, Dedd, Ltbp4, Fbxo36, Hnrnpm, Abhd18, Rtn4, Rsl1, Hspa12b,
Fstl1, Gm29394, Pitx2, Ttc14, Ash2l, Rin3, Heatr6, Smad9, Mrpl55, Zfp974, Mrfap1, Pdzd7, Dpp3, Cpox, Ift57, Dcun1d3, Slc39a13, Rpl10a, Kif7, Sntb2, Wdr46, Ribc2, Slc6a8, Gnl3, Ddx3x,
Marchf8, Trim56, Zfp64, Nrg4, Fbxl13, Glod4, Scly, Specc1, Zfp715, Cacnb4, Smyd5, Dennd2c, Fibcd1, Mcl1, Nelfe, Zfp454, Nt5c1a, Saxo6, Ccdc170, Dcbld1, Fam13c, Rhoc, Zmynd8, Reps1, Dnajb14,
Adamtsl1, Nopchap1, Sack1b, Dnah7a, Phkg1, Gstp3, Gdf6, Dync2h1, Pdxdc1, Nudcd1, Tpi1, Meaf6, Hes1, Onecut2, Ywhab, Nck1, Med20, Tuba1b, Hikeshi, Nrn1, Grk5, Nol12, Oser1, H2ac6, Top2a,
Nudcd2, Pxdc1, Acad10, Gen1, Ankrd6, Klhl32, Rab4b, Taf15, Ghitm, Zfp788, Orc5, Hnrnpr, Ndufs6, Upf3a, Timm22, Gpr4, Trim67, Fkbp9, Prob1, Rpl7, Fgf3, Nfkbib, Lzts3, Mei4, Zfp977,
Iqcb1, Spred3, Marcksl1, Tmem107, Tusc2, Cebpa, Rsad1, Cd1d1, Gm20390, C2cd3, Prkar1b, Gm10699, Gm28036, Rab28, Trmt112, Flt1, Gga3, Il11ra1, Dync2li1, Ccnd3, Fam204a, Pon3, Zranb3, Nexn, Sp2,
Drgx, Mrps33, Mrpl52, Pxmp2, Tbc1d19, Cdc40, Vmp1, Lrrc58, Zfp207, Sox15, Krit1, Ttc23l, Cep126, Tm4sf5, Cx3cl1, Rgs17, Rassf10, Ddc, Cerkl, Slc2a4, Cux2, Uap1, Galc, Rpf1, Wscd1,
Hus1, Usp3, Smcr8, Afap1l2, Ophn1, Pla2r1, Pif1, Apba2, Dpf3, Shc4, Itpr1, Cdc42bpa, Dido1, Zswim4, Gpr155, Tbx3, Tmie, P2rx4, Chmp1a, Ctdsp1, Bend5, Spty2d1, Washc2, Akr1a1, Borcs8,
Chek1, Ptpn6, Nbdy, Sertad1, Pabpn1, Ggnbp2, H2-T23, Tmem101, Ext1, Pdgfb, Ppp1r36, Npnt, Fancd2, Ccdc186, Zcchc17, Cep162, Cfap58, Klhl29, Stradb, Eif1b, Neurod1, Spart, Ift74, Hspa8, Cap2,
Chrna9, Cfap52, Tacc2, Xrcc1, Inpp5f, Trmt9b, Nol10, Phactr4, Snta1, Siae, Zkscan3, Steap4, Fpgt, Zfp809, Myl4, Gusb, Eci1, Slc9a1, Crygn, Pacsin1, Tmem240, Ipo13, Tiam2, Cnnm1, Pik3r4,
Nup37, Polr1h, Maea, Eif2b3, Cfap57, Tmem14a, Kctd20, Fbxo25, Ak6, Hebp2, Slc1a1, Arhgap18, Sh2b3, Cntnap2, Coq9, Idh3g, Cchcr1, Anapc15, Spop, Ppp1r26, Ptprz1, Mrpl57, Zfpl1, Pla2g2c, Ube2c,
Mrpl45, Ewsr1, Cdk2ap1, Pms1, Scube1, Diaph2, Dync1i2, Ttll8, Trps1, Rasl12, Ppfibp1, Cdr2, Scn1b, Wdr12, Wdr17, Elovl6, Ulbp1, Selenok, Bub1, Slit1, Sox13, Phc2, Mctp2, Pfn3, Manf,
Cpeb1, Med13, Stpg1, Hfe, Rpl11, Tstd2, Lysmd3, Eipr1, Brca1, Pomgnt1, Agps, Nos1, Tanc1, Entpd1, Cuedc1, Brpf3, Gli2, Mfap1b, Smad2, Gm13889, Strn3, Mepce, Phldb1, Wdr25, Tspan14,
Ddx59, Baz1a, Jkamp, Ttc9c, Commd10, Tubgcp2, Spc25, Ergic2, Lpar2, Cartpt, S100a13, Xpnpep3, Myrf, Atf6, Med12, Top3a, Cited2, Zcchc2, Rspo1, Acy1, Sypl2, Entrep1, Spsb2, Cep350, Ift54,
Tom1l2, Svil, Arl14ep, Neil2, Pde4dip, Hhat, Med22, Camta1, Gstm4, Hexim2, Atp5pd, Nrde2, Apod, Ablim1, Bicd1, Gne, Nkx2-4, Eif4e1b, Drc4, Arhgef2, Klhdc3, Sh3rf1, Thumpd2, 3110070M22Rik, Gm28047,
Rdx, Zfp975, Klc4, Strada, Gpc4, Slc47a2, B3gnt9, Mpi, Snai2, Drc3, Prpf3, Hmg20b, Ipo5, Acad8, Rgs3, 4933424G06Rik, Mtfmt, Pgc, Sgms1, Cops7b, Lrig2, Rb1, Zfp945, Adap1, Tubgcp3,
Mrps15, Nes, Ubald1, Igf2bp1, Arpc4, Scpep1, Rbck1, Rbbp4, Ppp2r3d, Ppfia3, Patl1, Zbtb45, Pomt1, Pycr2, Cisd2, Anapc16, Ptpru, Cacna1c, Egr2, Rps13, Atic, Dnajb11, Ube3a, Crxos, Ccdc158,
Man1a2, Gmeb2, Plau, Cdc20b, Scarb1, Tdp2, Brinp1, Dtwd2, Ntsr1, Arhgef4, Vrk3, Bfar, Rad9b, Ankrd24, Efhd1, Pals1, Slc6a16, Irs3, Pi4ka, Gng7, Lasp1, Traf7, Uvrag, Zfp174, Tvp23b,
Saxo2, Apbb2, Zfp65, Zfp628, Gphn, Zfp354c, Klc3, Kctd9, Nav1, Stim2, Rab35, Hs3st3a1, Atp6v1f, Nufip2, Irak1, Zbtb38, Stkld1, Rtl5, Spic, Clec16a, Kif21b, Tsr3, Grid2ip, Rps20, Agk,
Fn3krp, Ptp4a1, Osbpl5, Clcn3, Ssr4, Fan1, Kxd1, Pqbp1, Mrps35, Zkscan8, Jag1, Acot13, Kdm4a, Dis3, Slc39a6, Xpa, Ralbp1, Rasgrp1, Pik3cd, Tmem147, Sfxn4, Sdf4, Hibch, Atg9a, Cdh23,
Notch3, Bcl2l1, Sgpl1, Slc25a19, Fn3k, Slc25a14, Rusc2, Plk1, Cbr3, Ttc39b, Upk2, Lnx2, Nipal3, Ncoa7, Msh3, Exoc7, Fto, Pwp1, Cbx5, Exosc10, Cpeb2, Scn8a, Midn, Slc9b2, Wdr55,
Gm6658, Tmem150c, Zfp866, Stxbp5, Trpc3, Smox, Zfp119a, Gpatch2, Cdk9, Yars2, Plekha8, Txnip, Dock5, Anapc10, Setbp1, Pdpk1, Uqcc1, Dmrt3, Rfxank, Exoc2, Mrpl19, Bscl2, Ssmem1, Iqgap2, Map4k1,
Olig1, Smarcd3, Usp1, Ptpn11, Rad23a, Bspry, Mrpl43, Plekhg5, Zgrf1, Nfasc, Eml2, C1ql2, Depdc1b, Ccdc180, Polr2h, Slk, Frem1, Atg13, Fnbp1l, Pbld1, Phyhd1, H6pd, Rasgef1b, Pcdhga9, Pomk,
Cxcl16, Map9, Mxra8, Erh, Thap4, Stard5, Gfra1, Fxyd7, Egr4, Mmgt1, Zfp365, Vwa5b2, Kpna4, Grpel2, Zfyve1, Rbks, Map3k5, Cecr2, Ccndbp1, Rpl6, Capns1, Csnk1d, Secisbp2, Kcnab2, Tead2,
Khnyn, Wnt9b, Adrb1, Cirbp, Ppa1, Phf20, Dcakd, Sbspon, Plekhg2, Ift81, Cabyr, Cacnb1, Aar2, Rbsn, Zfp995, Phax, Klhl3, Gcn1, Usp18, Vps16, Cdca5, Pole, Zdhhc6, Hmgxb3, Plce1,
Hs2st1, Tsc22d2, Stam2, Grid2, Slc22a23, Amotl1, Dcaf11, Col18a1, Ptgs2, Nfkb1, Ppp1r3d, Clp1, Grm1, Il10rb, Rundc1, Cdca2, Zfp420, Qrsl1, Stxbp4, Hnrnpl, Ltbp2, Tll2, Atad3a, Wwp1, Dld,
Sgcd, Gabrg1, Cdan1, Fam72a, Efcab12, Acaca, Ptcd3, Pkp1, Suclg1, Eef1akmt2, 2310057M21Rik, Slc16a14, Tor1b, Shc1, Slc18b1, Ints12, Atg2b, Garem2, Atf2, Dstn, Kcnc4, Tmem259, Rpl3, Csnk1e, Tmem126a,
Gla, Gsc, Pou3f3, Insc, Nipsnap1, Tmem267, Sec22b, Utp4, Prss44, Wdr45, Oxsm, Igsf11, Dlx1, Col2a1, Klf13, Ppp1r16a, Slc50a1, Cul9, Ttc28, Rmnd5a, Inhca, Gm10762, Morf4l2, Ctnnb1, Hr,
Zfp57, Ptdss2, Gtf3c3, Cdc42ep5, Ca3, Zbtb12, Fastkd1, Pkdrej, Lpin1, Trip12, Cd55, Ccdc71, Emc2, Cep83, Twf2, F5, Tacr1, Zup1, Zpr1, Washc5, Cox7c, Gins3, Tcp11, Polr2i, Ddit4,
Ect2, Fosl2, Vps13c, Zfp703, Mrpl1, Irak3, Brox, Zfp213, Commd5, Stub1, Csrnp2, Tbrg1, Zfp142, Adprm, Jam2, Hyal2, Tnfaip1, Npr2, Ergic1, Romo1, Hsd17b14, Rnf167, Synpo2, Oxnad1, CN725425,
Rbm5, Hsdl2, Cdk18, Irs4, Dhdds, Nbea, Slc29a4, Mtmr4, Pagr1b, Pakap, Nck2, Rasd1, Fkbp1b, Kptn, Ptpa, Nfatc2, Tmem184b, Vegfa, Ccdc14, Gnl1, Hoatz, Gm20517, Cfap97, Magee2, Yipf3,
Lhx2, Myo15a, Vkorc1, Lfng, Elmod2, Tcte2, Map3k12, Ripor2, Sez6l, Chpf2, Mpp1, Rcn1, Agrn, Crk, Atp5po, Mad2l1, Cript, Pbx3, Tcf4, Lta4h, Pcdhgc4, Dnah6, Klhl10, Snrpb2, Prkcd,
Myo19, Sez6, Tlcd3a, Unc80, Sipa1, Use1, Myzap, H2az2, Golga3, Rhof, Lbhd1, Tpk1, Ndor1, Qrich1, Castor2, Pgls, Smn1, Jag2, Cmc4, Ado, Tpbgl, Fastkd3, Taf1b, Atl2, Plbd1,
Kdelr1, Fbxl6, Gprin2, Lrriq4, Usf2, H3c1, Epb41l5, Mrps10, Zfp768, Lmf1, Tnfaip8, Fam53b, Snx21, Tmem65, Blcap, Zfp235, Spata6l, Gm5134, Ythdf2, Otp, Apbb3, Hoxa7, Rflna, Tbc1d32, Cd59b,
H2-T24, Slc6a2, Rcc2, Mrnip, Gtf2h1, Raf1, Psmd11, Gtf2h2, Rbfa, Prss38, Tsr2, Frg2f1, Arih1, Proser2, Heyl, Spry2, Slc16a6, Atp13a2, Adgrg1, Eif5a, Elf4, Ccdc83, Trip6, Rpf2, Lin7b,
Grip1, Tent4a, Atp8b3, Serinc2, Add3, Rab23, Oaf, Safb2, Mettl13, Atg10, Lhfpl2, Cog4, Nod2, Ppil2, Yme1l1, Ccdc86, Hip1, Ptger4, Dctn4, Foxo4, Htr1b, Cand2, Mrpl33, Trappc2b, Trim16,
Slc6a11, Cyp4f13, Stx18, Mafa, Mindy1, Gnao1, Xkr8, Ddb1, Padi4, Lta, 1810010H24Rik, Oaz2, Hnf1a, Cdh24, Polr2e, Itm2a, Pou2f2, Fcho1, Gpr152, Tmem168, Fancc, L3hypdh, Hbp1, Mapk11, Arid3c,
Slc4a11, Rhbdd1, Adgrg6, Cept1, Apba1, Ndufs3, Ksr2, Stard3nl, Ddx17, Smchd1, Iglon5, Fgf23, Kif26a, Wfdc3, Acaa1a, Pik3c3, Gm14401, Zc3h12c, Scfd1, Faim, Elf3, Lrrc10, Prkg2, Prnp, Galnt12,
Zfp9, U2surp, Cuedc2, Selenov, Slc4a2, Hormad2, Tbl3, Clu, Ptpre, Uchl5, Bcl9l, Manba, Smim26, Hap1, Pmp22, Calu, Ngdn, Ogfod2, Mrpl50, Sapcd1, Tcof1, Uggt1, Btf3l4, Rnf114, Mastl,
Tor2a, Sema6b, Prkd3, Ppp1r42, Lsm1, Zfp882, F2, Zfp11, Zdhhc17, Kcng3, Zfp458, Pole4, Pjvk, Bud13, Ano9, Pop4, Chrnb2, Mrps21, Riiad1, Uqcrc1, Plppr5, Ttll5, Robo4, Psrc1, Kctd17,
Pmpcb, Cacna2d1, Ift46, Rap1gap2, Ilk, Lypla2, Skor1, Nop56, Snupn, B9d2, Garin5a, Cd99l2, Sdf2, Pgap1, Tfrc, Fbxl8, Ppp1r36dn, Dnttip1, Rdh13, Rpn2, Zdhhc5, Naca, Ccl27a, Naa60, Hrk,
1700056E22Rik, Lrrc7, Mtcl1, Zfyve21, Hnrnpu, Soat2, Ddx19b, Tspan12, Ctnnd1, Rilpl1, Acot2, Rab15, H2ac11, Met, Taf10, Hspa1l, Trabd2b, Ubac2, Sepsecs, Gramd2a, Pitpnc1, Trpm6, Axin2, Ecd, Wrap53,
Psd3, Tbx20, Nek9, Trpm3, Pfkp, Sync, Shisa5, Tmcc1, Ctdnep1, Zfp981, Noct, Vwc2, Rngtt, Runx2, Cpap, Scamp3, Trp53inp1, Itpa, Slf2, Txnl4b, Schip1, Mlst8, Lrsam1, Rbm4, Gabra2,
Dxo, Mindy4, Chst12, Arhgef39, E2f7, Pink1, Notch4, Ubxn1, Tchp, Tapbp, Atg3, Gm10720, Rffl, Mapk7, Slc35e3, Coq4, Chrnb4, Dhrs13, Dixdc1, Snap47, Ap3s1, Tbc1d13, Gm9978, Gorasp2, Vps45,
Bcl2, Gna15, Srsf5, Zfp619, Rad51ap1, Smpd1, Sel1l3, Fbxo47, Gcnt2, Unc5c, Nemp1, Ier3ip1, Lrrc71, Cars2, Arl6, Cnot9, Mgat4e, Pja2, Gm28051, Comtd1, Map4k2, Ldhb, Dlst, Srebf1, Triobp,
Otulinl, Slc33a1, Zfp384, Prss16, Smc2, Elmo1, Flvcr2, Opa1, Zfp729a, Rhobtb1, Cbln2, Limk2, Msh4, Asb15, Ggact, Asap2, Bace2, Ptcd2, Optn, Zfx, Inpp1, Klhdc9, Mtg1, Rrp7a, Sec11c,
Cdh15, Fdps, Noxo1, Nfs1, Lef1, Hcn3, Pcbp2, Cdk10, Ccdc12, Cacybp, Asgr2, Lcp1, Sec23b, Tmem150a, Cdc34, Tmem38b, Dpysl2, Bzw1, Bicd2, Mageh1, Rab30, Eif3j2, Zfp595, Ctr9, Lin7a,
Shroom1, Cd109, Cdk16, Slc19a1, Apobec2, Zbtb18, Mis18bp1, Stard10, Gm9958, Trnau1ap, Stau1, Skap1, Septin9, Cep250, Ganab, Prdx1, Rfk, Ercc2, Trpm2, Nxnl2, Vwa3b, Alg9, Atp9a, Heatr5b, Coro1a,
Sox8, Tap1, Trappc8, Garem1, Dnaja3, Atp5me, Fech, Mcfd2, Rbpms2, Rell2, Dvl1, Socs1, Vars2, Hcn4, Tmx4, Pkp2, Mospd2, Vegfb, Ca13, Mlph, Tmprss13, Ptgdr, Fgf4, Orc3, Ankrd44,
3110082J24Rik, Gart, Glt8d2, Tnnt1, Dlec1, Pik3c2a, Mipol1, Zfp322a, Trp53i11, Cyp2s1, Rps8, Aph1b, Spdl1, Nmrk1, Capza2, Nup205, Gdap1, Trpm8, Gsn, Junb, Kcne3, Mks1, Arsi, Ak9, Vgll3,
Crat, Arid1b, Map3k20, Hsp90aa1, Plekha7, Higd1a, Pcolce, Gstm7, Asic4, Mtus1, Xaf1, Prdm6, Cdc16, Rasa4, Saal1, Cnst, Fbln1, Efhc1, Btbd19, Qdpr, Tmem217b, Ppp4r1, Phactr3, Rtn4rl2, Dchs1,
Dera, Slc35a2, Fndc3b, Zfp853, Ap4e1, Atpaf1, Isy1, Rnf207, Zfyve27, Ccnf, Neurl1a, Tm9sf2, Etfdh, Mapk4, Spata24, Tstd3, Niban1, Upf2, Prpf4b, Tbp, Btaf1, Slc60a2a, Ccdc57, Abhd3, Palld,
Dkkl1, Tsga10, Tbc1d24, Paox, Vangl1, Sfxn5, Clspn, Arih2, Gm43738, Stox1, Sh2d6, H2ac7, Wipf3, Trp53inp2, Banf1, Ctnna3, Sspo, Tshr, Hmcn2, Gm20449, Entrep2, Cd164, Ccdc63, Mrpl20, Lgals8,
Pnpla2, Atp6v1d, Spag7, Tmem94, Cdc42ep1, Neu3, Tmem232, Them7, Cdh2, Idua, Ugdh, Dock3, G3bp1, Uqcrq, Pbx4, Larp7, Trnt1, Map1a, Zfp637, Rragd, Sack1d, Fmn1, Igsf10, Nemp2, Lrrc41,
Fam174a, Dcp2, Ino80e, Hk2, Rps6kc1, Park7, Eid1, Zfp35, Cpt1b, Heatr5a, Rnf5, Mrps17, Hecw2, Ccdc32, Sdcbp, N4bp2l1, Plppr2, Rnf13, Styk1, Pltp, Znrf1, Fbh1, Flot1, Proser1, Dock7,
Vstm2a, Gm21974, Dcun1d4, Adgre5, Bacc1, Cnga3, Dnal4, Hps3, Ttll13, Brms1, Popdc1, Mrpl51, Bdh1, Lipg, Agrp, Vrk1, Mrpl18, Wdr48, Bak1, Rpl18, Ndufab1, Esrp2, Dyrk1a, Gm21738, Cmtm6,
Ice1, Taf13, Rpl30, Son, Mtnd1, Sc5d, Slc37a4, Serinc4, Elf1, Asns, Afdn, Itpka, Hdhd2, Cav1, Atl1, Zfp82, Catsperd, Aldh5a1, Mapre1, Slc30a4, Gpn3, Gm867, Hnrnpdl, Pdlim4, Xndc1,
Cit, Prpf38a, Sgk1, Vps13d, Pstk, Satb2, Acaa2, Plpp4, Ttf1, Bag5, Sf1, Carmil1, Mgst3, Spsb1, Rwdd3, D16Ertd472e, Med19, Ttc5, R3hdm4, Plekhf2, Mast1, Chst2, Dnah14, Aldoa, Tial1,
Trip13, Rnpc3, BC106179, Taf5l, Snai1, Slc39a8, Dzip1l, Gng5, Nsun2, Ccdc6, Mef2d, Ssbp3, Kcnj8, Hnrnpa2b1, Gtf2ird2, Coa6, Fem1a, Med29, Jade1, Spag6, Ccz1, Necab1, Zmat2, Ppm1h, H3c2,
Atp5mc1, Gmcl1, Zfp597, Zmym3, Tspan5, Ccdc13, Wdtc1, Fancg, Supt20, Vac14, Krt18, Smtn, Alox5ap, Pidd1, Usp31, Lonp1, Ets2, Inpp4a, Fzd7, Dynlrb2, Cdk12, Elavl3, Kifbp, Timm50, Cyth1,
Amacr, Dnajc18, Usp5, A930004D18Rik, Slc68a2, Zfp148, Klhl18, Tmem63b, Eno1, Septin1, Pdia3, Gdpd5, Ntan1, Zfp1006, Ccdc125, Sfswap, Arid4b, Cib1, Fam187b, Ppat, Ppp1r21, Rab3c, Tex14, Dpp7, Madd,
Zmynd15, F11r, Epm2a, D3Ertd751e, Hdac4, Kcnh2, Gsap, Osmr, Lrr1, Fam110a, Chd3, Gls, Snrnp70, Id3, Rgs9bp, Acbd7, Vcl, Eef1d, Gprasp1, Spice1, Rpsa, Ttc34, Dennd3, Rpusd3, Mrpl2,
4930522L14Rik, Cc2d1b, Zfp40, Pop7, Kdm1a, Ddah1, Rps5, Rpgrip1l, Ankrd17, Ttc29, Sys1, Gpr146, Msx3, Grhl3, Tbc1d2, Nt5m, Il4i1, Mtg2, Cenpw, Osbpl7, Stx7, Hivep2, Spink2, Kcp, Pdzd11,
Rxylt1, Dock8, Gsto2, Clhc1, Dgcr8, Ece1, Qser1, Wipf1, Mettl28, Dnmt3a, Tekt2, Ntn3, Zfp426, Prdx5, Bcl2l12, Ticam2, Cimap1b, Smpd2, Actr1b, Zfpm2, Oasl1, Rax, Actn2, B430218F22Rik, Icam1,
Kirrel1, Pierce2, Trim35, Sirpa, Kif26b, Dcaf15, Foxp2, Cebpzos, Acy3, Arhgef10l, Letmd1, Taok1, Atmin, Zfp688, Recql4, Slc13a5, Zscan2, Ndufa12, St7l, Rph3a, Itpripl2, Ccne2, Fgf8, Itpr3, Mbd5,
Mapt, Gtf2f1, Cfap161, Thop1, Pygo2, Kctd21, Ybx1, Serhl, Arl4a, Tgm2, Cplx3, Brsk2, Kdm8, Rnd2, Stag2, Tmem117, Lmo2, Ephx4, Alkbh3, Rps27a, Bmp4, Nr5a2, Sesn1, Klhl15, Smu1,
Slc22a21, Eif3b, Frzb, Ptprk, Rnf123, Id2, Pla2g12a, Hspa9, Emc10, Sec31b, Furin, Cxxc4, Kif17, Arf6, Col13a1, Relch, Esf1, Slc17a9, Ppip5k1, Tmem131l, Mrps16, Nod1, Dnase2a, Prelid3a, Eif4a2,
Lyar, Sbk2, Evi5l, Usp15, Trappc2, Pdlim5, Nsun3, Lmo7, Trank1, Cdkal1, Prr23a1, Cth, Dek, Hormad1, Syde2, Ttc33, Xkr6, Rb1cc1, Atg4a, Cpt2, Pter, Eri1, Gatad2b, Plekhm3, Nedd4,
Ctbs, Cnot1, Dmrt2, Zfp106, Tomm40l, Akap7, Itprip, Ppp2r2b, Smg9, Rpl36a, Nipal4, Rars2, Efcab14, Ldb1, Hfm1, Flrt3, Tob2, Ran, Eef2k, Senp3, Uba2, Gjd3, Rusc1, Mfn1, Ggt1,
Pex11b, Ing1, Cd40, Zcchc7, Synpo, Bbs7, Hsd17b8, Acsf2, Trim39, Hmcn1, Vps13b, Nmb, Utp3, Gan, Crot, Stxbp1, Ankrd27, Gabarap, Atp6v0a1, 4933408J17Rik, Sfxn3, Atp1a3, Elp5, Nek11, Cimip2c,
Mmd, Rps9, Syt13, Birc5, Irf5, Dync1i1, Pcdha11, Mia2, Traf1, Fbxl21, Rpl5, Sclt1, Pgghg, Mtx3, Tyw1, Clstn3, Spata31e2, Fnta, Myo1c, Gosr2, Eya1, AU018091, Scaf8, Mocos, Morn2,
Rab3ip, Stx2, Bdnf, Acat2, Pigo, Dipk1c, Dnajb9, Slc4a1ap, Rfx6, Fabp5, Cacng2, Ets1, Dgkz, Fam110b, Gm19426, Lrrc57, Cog7, Gtf3c6, Pdrg1, Spp1, Rft1, Rraga, Jmjd6, Nek4, Rai1,
Mib1, Tbc1d15, Sanbr, Lnpep, Cdk14, Sharpin, Celf2, Slc6a15, Hemk1, Atf5, Micos13, Disp1, Upb1, Kif2c, Tnfrsf12a, Rrp8, Zswim1, Ccnk, Gal3st3, A530084C06Rik, Dusp19, Rbpj, Skic2, P4ha2, Rhoa,
Clcnka, Cryba1, Atp11c, Btbd8, Lrrc78, Dse, Samhd1, Lhfpl4, Ppp1r14d, Mkx, Ankrd29, Gtf2a1, Tm2d2, Rbfox3, Galnt11, Kansl3, Slc23a2, Zfp946, Immt, Vars1, Srsf2, Qpctl, Fdx2, Zfp949, Phldb3,
Snx25, Txnrd1, Ebi3, Pcnx4, Lig1, Kcnh6, Leng8, Ror2, Prss48, Hmmr, Hspb1, Tnfaip2, Cpne3, Txndc9, Ftsj3, Fam227a, Nap1l1, Zdhhc21, Tnik, Arhgap22, Slirp, Pitpnm2, Tbc1d9, Tspyl2, Sdha,
Rara, Phf7, Pola2, Akr1c19, Psd2, Lias, Rtca, Mon1b, Sh2b1, Cox15, Luc7l, Por, Pcbp3, Ppip5k2, Gar1, Dnajc14, Cfap126, Cdx1, Cep19, Ech1, Zbtb4, Edrf1, Cdk4, Lsamp, Mybbp1a,
Pus1, Sppl3, Med11, Dgkg, Snx8, C1rl, Trub2, Slc43a1
